# floppy ears

Organism: Mus musculus
Source: Mouse Genome Informatics, Mammalian Phenotype annotations of single-gene genotypes

ears that are limp or hanging loosely

Genes whose perturbation gives this phenotype (1):
- Edil3 (EGF-like repeats and discoidin I-like domains 3): Edil3<Tg(lacZ)1Tq>/Edil3<Tg(lacZ)1Tq> PMID:27505251

Identifier: MP:0020290
Parent terms: is a abnormal outer ear morphology
